Megakaryocytes, Liver
Mus musculus, singleCellBase

Papers: Epigenetic Regulation of IL-17-Induced Chemokines in Lung Epithelial Cells
Tissue: Liver

Markers, PMID 33239297 (5):
Vwf, Cd9, Itga2b, Pf4, Mpl
